Relations of Homo sapiens MRM3 in curated interaction databases, through Pathway Commons

MRM3 interacts with AARS2 (BioGRID) [PMID 34079125]; ABT1 (BioGRID) [PMID 33961781]; ACAD9 (BioGRID) [PMID 32877691]; AIG1 (IntAct/BioGRID) [PMID 32296183]; APP (BioGRID) [PMID 21244100, 21832049]; ARAF (BioGRID) [PMID 29777862]; ATG12 (IntAct) [PMID 17353931]; ATP5F1B (IntAct) [PMID 28892042]; ATPAF2 (IntAct/BioGRID) [PMID 28514442, 33961781]; AUH (BioGRID) [PMID 32877691]; AURKAIP1 (IntAct/BioGRID) [PMID 29568061]; BHLHA15 (BioGRID) [PMID 33961781]; BIRC3 (BioGRID) [PMID 30948266]; BTN2A2 (IntAct/BioGRID) [PMID 32296183]; C1QBP (IntAct/BioGRID) [PMID 28565870, 28892042, 32877691]; C4orf3 (IntAct/BioGRID) [PMID 32296183]; CAND1 (IntAct/BioGRID) [PMID 21145461]; CAPZB (BioGRID) [PMID 35271311]; CFTR (IntAct) [PMID 36012204]; CLEC3A (IntAct/BioGRID) [PMID 28514442]; CLPP (BioGRID) [PMID 31056398, 32628020]; COX8A (BioGRID) [PMID 34079125]; CPT2 (IntAct/BioGRID) [PMID 28514442, 33961781]; CS (BioGRID) [PMID 32877691, 34079125]; CTBP2 (BioGRID) [PMID 30585266].
MRM3 interacts with CUL1 (IntAct/BioGRID) [PMID 21145461]; CUL2 (IntAct/BioGRID) [PMID 17353931]; DDRGK1 (BioGRID) [PMID 32807901]; DDX28 (IntAct/BioGRID) [PMID 28892042, 32877691, 33961781]; DDX54 (BioGRID) [PMID 33961781]; DHX30 (BioGRID) [PMID 32877691]; DLAT (IntAct) [PMID 28892042]; DLD (IntAct) [PMID 28892042]; DLST (IntAct) [PMID 28892042]; EFTUD2 (BioGRID) [PMID 28515276]; EGFR (BioGRID) [PMID 24797263]; EP300 (BioGRID) [PMID 33742100]; ERAL1 (IntAct) [PMID 28892042]; ESR1 (IntAct/BioGRID) [PMID 31527615]; ESR2 (BioGRID) [PMID 29509190]; FASTKD2 (IntAct/BioGRID) [PMID 28892042, 32877691]; FASTKD5 (BioGRID) [PMID 32877691]; FBXO7 (BioGRID) [PMID 27503909]; FHIP2B (IntAct) [PMID 34882091]; FHL3 (IntAct/BioGRID) [PMID 25416956, 32296183]; GAD2 (IntAct/BioGRID) [PMID 32296183]; GALNT2 (IntAct/BioGRID) [PMID 32296183]; GATD3 (BioGRID) [PMID 32877691]; GFM1 (BioGRID) [PMID 32877691]; GRSF1 (BioGRID) [PMID 23473034, 29395067, 32877691].
MRM3 interacts with HADHA (IntAct) [PMID 28892042]; HDLBP (BioGRID) [PMID 36244648]; HECW2 (BioGRID) [PMID 24163370]; HINT2 (BioGRID) [PMID 32877691]; HNF4A (BIND) [PMID 14988562]; HNRNPM (IntAct/BioGRID) [PMID 30021884]; HSPA5 (IntAct) [PMID 28892042]; HSPA9 (IntAct) [PMID 28892042]; HSPD1 (IntAct/BioGRID) [PMID 28892042, 29568061]; IFI16 (BioGRID) [PMID 31665637]; IMMP2L (IntAct/BioGRID) [PMID 31617661]; JAGN1 (IntAct/BioGRID) [PMID 32296183]; KLHL42 (IntAct/BioGRID) [PMID 28514442, 33961781]; LAMTOR3 (BioGRID) [PMID 22939629]; LCN1 (BioGRID) [PMID 33961781]; LIN28A (IntAct) [PMID 34816099]; LRPPRC (IntAct/BioGRID) [PMID 28892042, 32877691]; LUC7L (IntAct/BioGRID) [PMID 26186194, 28514442, 33961781]; MAFB (BioGRID) [PMID 31822558]; MALSU1 (IntAct/BioGRID) [PMID 28514442, 28892042, 33961781]; MAP4K2 (BioGRID) [PMID 32640226]; MAPRE1 (BioGRID) [PMID 35271311]; MARCKSL1 (BioGRID) [PMID 22939629]; MCAT (IntAct) [PMID 28892042]; MCC (IntAct) [PMID 17353931].
MRM3 interacts with MDH2 (BioGRID) [PMID 32877691]; METTL15 (BioGRID) [PMID 32877691]; METTL17 (BioGRID) [PMID 32877691]; MGST3 (IntAct) [PMID 29568061]; MIEF1 (IntAct) [PMID 28892042]; MIP (IntAct/BioGRID) [PMID 32296183]; MRM1 (BioGRID) [PMID 26186194, 29568061]; MRPL10 (BioGRID) [PMID 33961781]; MRPL11 (BioGRID) [PMID 32877691]; MRPL13 (BioGRID) [PMID 33961781]; MRPL18 (BioGRID) [PMID 33961781]; MRPL2 (BioGRID) [PMID 33961781]; MRPL28 (IntAct/BioGRID) [PMID 26186194, 28514442, 33961781]; MRPL30 (BioGRID) [PMID 33961781]; MRPL39 (IntAct/BioGRID) [PMID 26186194, 28514442, 33961781]; MRPL4 (IntAct/BioGRID) [PMID 26186194, 28514442, 33961781]; MRPL42 (IntAct/BioGRID) [PMID 28514442, 33961781]; MRPL47 (IntAct/BioGRID) [PMID 26186194, 28514442, 33961781]; MRPL50 (IntAct/BioGRID) [PMID 28514442, 33961781]; MRPL53 (BioGRID) [PMID 33961781]; MRPL58 (IntAct/BioGRID) [PMID 20186120, 32877691]; MRPS12 (BioGRID) [PMID 32877691]; MRPS26 (BioGRID) [PMID 32877691]; MRPS30 (IntAct/BioGRID) [PMID 22939629, 26186194, 28514442, 33961781]; MRPS7 (BioGRID) [PMID 22939629].
MRM3 interacts with MRRF (BioGRID) [PMID 32877691]; MSLN (BioGRID) [PMID 22939629]; MTERF3 (IntAct/BioGRID) [PMID 28892042, 32877691]; MTERF4 (IntAct) [PMID 28892042]; MTFMT (BioGRID) [PMID 32877691]; MTG1 (BioGRID) [PMID 32877691]; MTG2 (IntAct/BioGRID) [PMID 28892042, 32877691]; MTIF2 (IntAct/BioGRID) [PMID 28514442, 32877691, 33961781]; MTIF3 (BioGRID) [PMID 32877691]; MTRES1 (BioGRID) [PMID 32877691]; MTRF1 (BioGRID) [PMID 32877691]; MTRF1L (BioGRID) [PMID 32877691]; MTRFR (BioGRID) [PMID 32877691]; MYC (BioGRID) [PMID 35013218]; MYCN (BioGRID) [PMID 35013218]; NDUFAB1 (IntAct) [PMID 28892042]; NDUFAF7 (IntAct/BioGRID) [PMID 28514442]; NDUFS6 (IntAct/BioGRID) [PMID 28514442, 33961781]; NEUROG3 (BioGRID) [PMID 33961781]; NFX1 (BioGRID) [PMID 31059266]; NGRN (BioGRID) [PMID 32877691]; NOA1 (IntAct) [PMID 28892042]; NSUN4 (IntAct) [PMID 28892042]; NTHL1 (IntAct/BioGRID) [PMID 17353931]; NUDT1 (IntAct/BioGRID) [PMID 17353931].
MRM3 interacts with NUPR1 (BioGRID) [PMID 32780723]; OGDH (IntAct) [PMID 28892042]; OGT (BioGRID) [PMID 32994395]; ORC1 (IntAct/BioGRID) [PMID 26496610]; PARL (IntAct/BioGRID) [PMID 31617661]; PAXIP1 (BioGRID) [PMID 22990118]; PDHA1 (IntAct/BioGRID) [PMID 28892042, 34079125]; PDHB (IntAct) [PMID 28892042]; PDK1 (IntAct/BioGRID) [PMID 28892042, 29568061]; PDK2 (IntAct) [PMID 28892042]; PDK3 (IntAct) [PMID 28892042]; PLEKHA4 (BioGRID) [PMID 31091453]; PMPCA (IntAct/BioGRID) [PMID 28514442, 32877691, 33961781]; PMPCB (IntAct/BioGRID) [PMID 26186194, 28514442, 32877691, 33961781]; POLR1E (IntAct) [PMID 17353931]; POLRMT (IntAct) [PMID 28892042]; PRKAB1 (IntAct) [PMID 17353931]; PRKRA (BioGRID) [PMID 33961781]; PRMT1 (BioGRID) [PMID 34728620]; PSPC1 (BioGRID) [PMID 35271311]; PTCD1 (IntAct) [PMID 28892042]; PTER (IntAct/BioGRID) [PMID 28514442, 33961781]; PTPN2 (BioGRID) [PMID 27432908]; PUF60 (IntAct/BioGRID) [PMID 17353931]; RAF1 (BioGRID) [PMID 36244648].
MRM3 interacts with RC3H1 (BioGRID) [PMID 30209976]; RC3H2 (BioGRID) [PMID 30209976]; RECQL4 (BioGRID) [PMID 29229926]; RPL10 (IntAct/BioGRID) [PMID 26496610]; RPL23A (BioGRID) [PMID 33961781]; RPLP0 (IntAct/BioGRID) [PMID 28514442]; RPS16 (BioGRID) [PMID 35271311]; RPUSD4 (BioGRID) [PMID 22939629, 32877691]; RRP9 (BioGRID) [PMID 35831314]; RTCA (IntAct) [PMID 17353931]; SCARF1 (IntAct/BioGRID) [PMID 32296183]; SEC24B (IntAct/BioGRID) [PMID 28514442]; SHANK3 (IntAct/BioGRID) [PMID 21653829]; SLIRP (IntAct/BioGRID) [PMID 28892042, 32877691]; SMNDC1 (IntAct/BioGRID) [PMID 17353931]; SNRNP70 (BioGRID) [PMID 29802200]; SPTY2D1 (BioGRID) [PMID 26186194]; SRSF3 (BioGRID) [PMID 33961781]; SSBP1 (BioGRID) [PMID 32877691]; TACO1 (BioGRID) [PMID 32877691]; TBK1 (BioGRID) [PMID 37506885]; TBRG4 (BioGRID) [PMID 32877691]; TFAM (BioGRID) [PMID 32877691]; TFB1M (IntAct) [PMID 28892042]; TNF (IntAct/BioGRID) [PMID 32296183].
MRM3 interacts with TNFRSF14 (IntAct) [PMID 17353931]; TRAP1 (BioGRID) [PMID 34079125]; TRIM31 (BioGRID) [PMID 34650049]; TRIM67 (BioGRID) [PMID 36215168]; TRIP6 (IntAct/BioGRID) [PMID 17353931]; TRMT61B (IntAct/BioGRID) [PMID 29568061, 33961781]; TRUB2 (BioGRID) [PMID 32877691]; TSFM (BioGRID) [PMID 32877691]; TUFM (BioGRID) [PMID 32877691]; UBIAD1 (IntAct/BioGRID) [PMID 32296183]; UFL1 (BioGRID) [PMID 32807901]; UHRF1 (IntAct/BioGRID) [PMID 28514442, 33961781]; USP39 (IntAct/BioGRID) [PMID 19615732]; YARS2 (IntAct) [PMID 28892042]; YBX1 (IntAct) [PMID 28892042]; ZC3H18 (BioGRID) [PMID 29298432]; ZFPL1 (IntAct/BioGRID) [PMID 32296183]; ZNF131 (IntAct/BioGRID) [PMID 26841866, 28514442, 33961781]; ZNF512 (IntAct/BioGRID) [PMID 28514442]; ZRANB1 (BioGRID) [PMID 35944360].